Organism: Mus musculus
Source: miEAA, GO Annotations indirect mature

microRNAs (115):
mmu-miR-466k, mmu-miR-138-5p, mmu-miR-342-3p, mmu-miR-669g, mmu-miR-3059-5p, mmu-miR-149-5p, mmu-miR-27a-3p, mmu-miR-125a-5p, mmu-miR-24-3p, mmu-miR-29b-3p, mmu-miR-3473a, mmu-miR-546, mmu-miR-204-5p, mmu-miR-17-5p, mmu-miR-450b-5p, mmu-miR-599, mmu-miR-674-5p, mmu-miR-362-3p, mmu-miR-687, mmu-miR-669m-5p, mmu-miR-344d-3p, mmu-miR-10b-5p, mmu-miR-381-3p, mmu-miR-881-3p, mmu-miR-873a-5p,
mmu-miR-27b-3p, mmu-miR-19b-3p, mmu-miR-709, mmu-miR-669m-3p, mmu-miR-466d-5p, mmu-miR-208a-5p, mmu-miR-410-3p, mmu-miR-1264-3p, mmu-miR-10a-5p, mmu-miR-9-5p, mmu-miR-717, mmu-miR-669f-3p, mmu-miR-129-5p, mmu-miR-1a-3p, mmu-miR-344e-3p, mmu-miR-1905, mmu-miR-1192, mmu-miR-125b-1-3p, mmu-miR-297a-5p, mmu-miR-136-5p, mmu-miR-3089-5p, mmu-miR-3097-3p, mmu-miR-93-5p, mmu-miR-669n, mmu-miR-501-5p,
mmu-miR-467f, mmu-miR-466i-5p, mmu-miR-203-3p, mmu-miR-539-3p, mmu-miR-374b-5p, mmu-miR-3087-3p, mmu-miR-103-3p, mmu-miR-338-3p, mmu-miR-544-5p, mmu-miR-343, mmu-miR-3064-5p, mmu-miR-466i-3p, mmu-miR-466m-5p, mmu-miR-466m-3p, mmu-miR-15a-5p, mmu-miR-7a-5p, mmu-miR-146a-5p, mmu-miR-3065-5p, mmu-miR-466h-5p, mmu-miR-466l-3p, mmu-miR-466o-3p, mmu-miR-466j, mmu-miR-329-3p, mmu-miR-129-1-3p, mmu-miR-150-5p,
mmu-miR-696, mmu-miR-143-3p, mmu-miR-298-5p, mmu-miR-466f-3p, mmu-miR-216a-5p, mmu-miR-363-5p, mmu-miR-211-5p, mmu-miR-3473d, mmu-miR-34b-5p, mmu-miR-425-5p, mmu-miR-370-3p, mmu-miR-362-5p, mmu-miR-495-3p, mmu-miR-369-3p, mmu-miR-1195, mmu-miR-20a-5p, mmu-miR-320-3p, mmu-miR-466l-5p, mmu-miR-23a-3p, mmu-miR-3095-5p, mmu-miR-129-2-3p, mmu-miR-378b, mmu-miR-667-3p, mmu-miR-466n-5p, mmu-miR-541-5p,
mmu-miR-301b-3p, mmu-miR-1897-5p, mmu-miR-3085-3p, mmu-miR-106a-5p, mmu-miR-33-5p, mmu-miR-377-3p, mmu-miR-503-5p, mmu-miR-185-5p, mmu-miR-7b-5p, mmu-miR-340-5p, mmu-miR-483-5p, mmu-miR-215-5p, mmu-miR-882, mmu-miR-592-5p, mmu-miR-145a-5p

microRNA set: negative regulation of smooth muscle cell proliferation (GO:0048662)
